Gene set: dol-P-Man:Man(5)GlcNAc(2)-PP-Dol alpha-1,3-mannosyltransferase activity
Species: Homo sapiens
Database: Harmonizome dataset GO Molecular Function Annotations 2023
Description: Catalysis of the reaction: an alpha-D-man-(1->2)-alpha-D-Man-(1->2)-alpha-D-Man-(1->3)-(alpha-D-Man-(1->6))-beta-D-Man-(1->4)-beta-D-GlcNAc-(1->4)-D-GlcNAc-diphosphodolichol + dolichyl D-mannosyl phosphate = H(+) + alpha-D-Man-(1->2)-alpha-D-Man-(1->2)-alpha-D-Man-(1->3)-(alpha-D-Man-(1->3)-alpha-D-Man-(1->6))-beta-D-Man-(1->4)-beta-D-GlcNAc-(1->4)-D-GlcNAc-diphosphodolichol + dolichyl phosphate. (Gene Ontology, GO_0052925)
Link: http://amigo.geneontology.org/amigo/term/GO:0052925
Set type: molecular function
Association: gene-molecular function associations from curated gene annotations
Measurement: association by literature curation

Genes (1):
ALG3
